Organism: Homo sapiens
Source: Harmonizome dataset GO Biological Process Annotations 2015
Set type: biological process

Genes (10):
- ANKRD2 (ankyrin repeat domain 2)
- ARNT (aryl hydrocarbon receptor nuclear translocator)
- ATF4 (activating transcription factor 4)
- CHD6 (chromodomain helicase DNA binding protein 6)
- EPAS1 (endothelial PAS domain protein 1)
- HIF1A (hypoxia inducible factor 1 subunit alpha)
- HMOX1 (heme oxygenase 1)
- MT3 (metallothionein 3)
- NFE2L2 (NFE2 like bZIP transcription factor 2)
- SIN3A (SIN3 transcription regulator family member A)

Gene list: regulation of transcription from rna polymerase ii promoter in response to oxidative stress
Modulation of the frequency, rate or extent of transcription from an RNA polymerase II promoter as a result of a stimulus indicating the organism is under oxidative stress, a state often resulting from exposure to high levels of reactive oxygen species, e.g. superoxide anions, hydrogen peroxide (H2O2), and hydroxyl radicals. (Gene Ontology, GO_0043619)
Link: http://amigo.geneontology.org/amigo/term/GO:0043619
